Organism: Bos taurus
Source: Gene Ontology annotations
Aspect: biological process
Evidence codes: IEA electronic annotation; ISS sequence or structural similarity

Genes annotated directly (2):
- FUT9 (fucosyltransferase 9): involved in, IEA; ISS
- POFUT3 (protein O-fucosyltransferase 3): involved in, IEA

GO term: neuronal stem cell division
The self-renewing division of a neuronal stem cell.
Identifier: GO:0036445
Synonyms: NSC division
Parent terms: is a somatic stem cell division
